Organism: Mus musculus
Source: TFLink, small- and large-scale evidence

Targets (1):
Ckm

Transcription factor: Fabp4 (fatty acid binding protein 4, adipocyte)
